# sterol 14-demethylase activity

Organism: Saccharomyces cerevisiae S288C
Source: Gene Ontology annotations
Aspect: molecular function
Evidence codes: IDA direct assay; IEA electronic annotation; RCA reviewed computational analysis

Catalysis of the reaction: a 14alpha-methyl steroid + 3 O2 + 3 reduced [NADPH-hemoprotein reductase] = a delta14 steroid + formate + 4 H+ + 4 H2O + 3 oxidized [NADPH-hemoprotein reductase].

Genes annotated directly (1):
- ERG11 (sterol 14-demethylase): enables, IDA (part of ergosterol biosynthetic process; has input lanosterol; has output 4,4-dimethyl-5alpha-cholesta-8,14,24-trien-3beta-ol) PMID:105731; IDA PMID:9087488; IEA; RCA (part of ergosterol biosynthetic process; occurs in cytosol; has input hydron; has input dioxygen; has input lanosterol); 2 more

Identifier: GO:0008398
Parent terms: is a oxidoreductase activity, acting on paired donors, with incorporation or reduction of molecular oxygen, reduced flavin or flavoprotein as one donor, and incorporation of one atom of oxygen; is a demethylase activity
